establishment of protein localization to postsynaptic membrane
Mus musculus, Gene Ontology annotations

The directed movement of a protein to a specific location in a postsynaptic membrane.

Identifier: GO:1903540
Synonyms: establishment of protein localisation in postsynaptic membrane; establishment of protein localisation to postsynaptic membrane; establishment of protein localization in postsynaptic membrane
Parent terms: is a establishment of protein localization to membrane
Child terms with annotated genes: neurotransmitter receptor transport to postsynaptic membrane (20)
Aspect: biological process
Evidence codes: IEA electronic annotation; ISO sequence orthology

Genes annotated directly (1):
- Rapsn (receptor-associated protein of the synapse): involved in, ISO; IEA

Further genes annotated to more specific terms (20):
Clstn1, Dlg3, Exoc4, Grip1, Grip2, Lrrc7, Mapk10, Mylk, Nsg1, Rab11a, Rab8a, Sacm1l, Scrib, Snap23, Snap47, Stx3, Stx4a, Vamp2, Vamp4, Vps35
